Organism: Homo sapiens
Source: DISEASES (Jensen lab), knowledge channel; confidence from 1 to 5

Genes annotated directly (3):
- CHRNA4 (cholinergic receptor nicotinic alpha 4 subunit): confidence 5, MedlinePlus
- KCNA1 (potassium voltage-gated channel subfamily A member 1): confidence 5, MedlinePlus
- DEPDC5 (DEP domain containing 5, GATOR1 subcomplex subunit): confidence 5, MedlinePlus

Genes annotated directly: confidence 4, UniProtKB-KW (38):
ACBD6, ACTB, ANO3, AOPEP, ATP5MC3, BCAP31, CIZ1, COL6A3, DRD5, EIF2AK2, FITM2, GNAL, GSX2, HPCA, KCNA4, KCNN2, KCTD17, KMT2B, MECR, MT-ND4, MT-ND6, NR4A2, NUP54, PLA2G6, SGCE,
SHQ1, SLC18A2, SLC30A10, SLC39A14, SLC6A3, TIMM8A, TMEM151A, TOR1A, TSPOAP1, TUBB4A, VPS11, VPS16, WARS2

Genes annotated directly: confidence 5, MedlinePlus | confidence 4, UniProtKB-KW (10):
ATP1A3, PNKD, TH, SPR, THAP1, SLC2A1, PRKRA, PRRT2, GCH1, TAF1

Term: dystonia
A movement disease that is characterized by involuntary muscle contractions causing repetitive or twisting movements.
Identifier: DOID:543
Synonyms: adult-onset dystonia; adult onset dystonias; adult onset idiopathic focal dystonias; adult onset idiopathic torsion dystonias; autosomal dominant familial dystonia; Autosomal Recessive Familial Dystonia
Parent terms: is a movement disease; is a Dyskinesias
Child terms with annotated genes: deafness-dystonia-optic neuronopathy syndrome (1); generalized dystonia (1); focal dystonia (1); multifocal dystonia (1); dopamine transporter deficiency syndrome (1); hypermanganesemia with dystonia (2); DOPA-responsive dystonia (3); dystonia 12 (1); sepiapterin reductase deficiency (1); Episodic Kinesigenic Dyskinesia (6)
